Transcription factor: ZBTB6 (zinc finger and BTB domain containing 6)
Species: Homo sapiens
Database: ChEA3 tissue library, retina
Content: genes co-expressed with the factor in samples of this tissue

Co-expressed genes (300):
HELQ RANBP6 KBTBD3 MICU3 RAB28 CCDC126 SLC30A9 MIER3 SERINC1 ATAD1 MRPL50 MFSD8 KLHDC1 CAPN7 AGGF1 ABHD17B CLCN3 ARHGAP12 UFL1 MATCAP2 CEP44 IFT74 BIVM-ERCC5 RSBN1L NR1D2
CNOT7 DNAJB14 SENP6 PNPLA8 FBXL5 THAP9 ANKRD13C CLDN12 UBE2W METTL14 SCAMP1 GKAP1 ZNF12 PJA2 SEC62 TSLIG2 ZDBF2 TTC33 ZNF14 BTBD8 BBS10 AZIN1 EPB41L5 KLHL24 GFM1
TBC1D12 PIH1D2 UBL3 GIN1 TIGD2 MAP4K3 CEP70 TNPO1 ZBTB44 FAM114A2 JMY RNF11 RSBN1 IFT88 IFT70A FAM171B ZMYM5 IBTK CCSAP FSTL5 PGGT1B PTAR1 MAP9 TBC1D19 SPAG16
TRAPPC13 PIK3R4 FSD1L ZUP1 IFT70B ZNF197 TBCEL ARMC2 ACBD5 BLZF1 SP4 ARL6 MYNN HCFC2 RBM27 AFTPH ZNF25 KLHL28 ABHD13 ZNF148 PTPN13 PPM1A ETNK1 EML5 IMPG2
CDK13 PDCL KBTBD7 LCA5 TMF1 KDM5B ZNF721 ANKRD46 FAM8A1 ZCCHC7 TXNDC16 PPP4R2 SSX2IP IGSF11 ATP6V1A ZBED8L ZRANB1 RP11-213G2.3 AC026348.1 ZZZ3 ARB2A AASDH RNGTT USP45 C2orf69
PEX3 PDC PPP4R3B PPIG FAM185BP FSBP CADM2 RP11-724O16.1 TRPC1 PPIL4 IPMK AKAP9 PPP3R1 HACE1 ATP2B1 FBXL3 CASP8AP2 TOPORS SCARB2 CTB-127M13.1 SWT1 LIN7C CDKL4 RASGRF2 ZNF518B
ZHX1 NRIP1 OSGEPL1 LZIC SETDB2 HFM1 NEK4 HOOK1 ORC3 CDC37L1 CCDC181 C2orf42 TTC32 RMND5A ZNF518A ZNF214 ARL5A LAMTOR3 STXBP3 AGTPBP1 TADA1 PRMT9 ZNF569 PDIK1L PTPN4
APPL1 MINDY3 WDR35 TMEM232 BMS1P7 CADM1 MAN1A2 THAP5 SCAF8 RP1 EPM2A ZFAND4 RAD54B ZBTB22 STAM2 BAG4 CARNMT1 ZNF514 ZNF502 MAP3K1 LMBRD2 RNF170 CPE NOXRED1 LARP1B
ZBED8 SAXO6 CETN3 MARCHF1 GNPDA2 ZNF24 TRAJ7 RPS6KC1 CDKN2AIP LYPLA1 GRK4 UFSP2 ZDHHC21 ZNF876P MIOS MTFR1 ARHGAP42 ZNF770 SMARCA5 TMEM244 RLF RP11-313P13.4 CAMSAP1 PRIMPOL C1QTNF3-AMACR
CLEC4A NKIRAS1 ZNF564 MED7 RAB11FIP2 EID2B ANKRD26 NT5C3A BMI1 CLNS1A RP11-206L10.8 TMEM67 AKR1E2 PRKD3 DYNC2H1 PLEKHF2 OMA1 FASTKD1 ZFP1 ZNF10 USPL1 R3HCC1L MSANTD4 RP11-849F2.7 ZNF879
ST7L MLH3 ZBTB34 NDUFA5 AP5M1 ZFP37 ZNF654 EXOC5 CAND1 HSF2 ZBTB41 CGRRF1 GPBP1 SLC40A1 POT1 FYTTD1 LRRIQ1 SEC24B RO60 UBR3 ACSL6 ZCCHC10 UTP23 GXYLT1P6 XIAP
PPM1B EXOC6 COP1 MATR3 ZNF510 DNAAF11 FGFR1OP2 PIK3CA CATSPERT AL356053.1 USP1 ARHGAP5 TRAM1L1 SLC25A46 NLK RHOT1 MREG TRIM23 INTS10 PPP1R9A ZBTB11 PCMTD2 NAB1 ELF2 SNHG33
